# HP_GENERALIZED_ONSET_MOTOR_SEIZURE

Organism: Homo sapiens
Source: MSigDB 2026.2.Hs, Human Phenotype Ontology

Generalized-onset motor seizure. A generalized motor seizure is a type of generalized-onset seizure with predominantly motor (involving musculature) signs. The motor event could consist of an increase (positive) or decrease (negative) in muscle contraction to produce a movement. [PMID:11580774, PMID:28276060, PMID:28276064]

Members (233):
GNAO1, LONP1, MT-TK, PIGA, HYMAI, IREB2, MDH2, TBC1D24, DPM1, NDE1, TSEN2, VPS50, PIGH, PRDM8, GABRA5, IER3IP1, KCNJ11, ELOVL4, SLC2A1, ASAH1, RPL10, MT-TF, NTNG1, EPM2A, PCDH19,
MT-RNR1, PNKP, SLC6A11, MT-ND6, GBA1, SCN9A, GABRB3, PIGP, SCN1A, GALC, PGBD5, POGZ, SLC38A3, CDKL5, GCK, CTCF, MT-TS1, CNTNAP2, DMXL2, UBE3A, DNM1L, PTPMT1, SLC32A1, MT-TP, STX1B,
ALDH7A1, GLB1, SLC6A19, SAMD12, CAMTA1, CNKSR2, MT-TH, KCNA1, CLN8, GRM7, NECAP1, CRELD1, GABBR2, NEUROD2, PDX1, GRIN2A, TRIT1, NSD1, BRAT1, HCN1, SLC1A2, MT-ATP6, CUX2, LNPK, PIGT,
PURA, GAMT, PHGDH, BAIAP2, GRN, JKAMP, MDGA2, MT-TL1, SLC4A10, MAPK10, PCDH12, ARX, MECP2, KLHL20, MTHFR, STAT3, CPLX1, CARS2, RNU2-2, COQ5, EXOC8, PIK3CD, TMEM63B, DOCK7, KCNQ2,
COQ8A, PTRH2, MFSD8, INS, GTF3C3, NUS1, SDHB, NGLY1, TBCD, BUB1B, SDHAF1, KCNT1, AFG2A, MOCS3, CILK1, STXBP1, APC2, DPAGT1, PACS2, NDUFA1, DYRK1A, CACNA1E, SLC12A5, MCCC1, KCNMA1,
SMS, MED13, NHLRC1, PIGQ, MAST3, KNSTRN, SCN2A, SYNGAP1, ACSF3, AFG3L2, LAMB1, GPHN, CASK, UGGT1, SLC9A6, CHD2, MBOAT7, SCN1B, MT-TS2, TUBA1A, SLC25A22, ADGRV1, GAD1, MSL2, PSAP,
SDHD, MT-ND5, GTPBP2, DPM2, GRIN1, TRIM8, DHDDS, FGF13, LMNB2, PRICKLE1, GABRG2, AP2M1, SLC25A15, NEXMIF, BORCS8, ADGRG1, NARS1, GNB1, INPP4A, SEPSECS, KARS1, GLUL, ELFN1, OPHN1, TMX2,
KCTD7, NEU1, LGI1, COX8A, ALDH5A1, SATB1, DDX59, SMC1A, MT-ND4, RHOBTB2, CLCN2, PRRT2, SLC6A1, DHFR, JRK, MT-TI, GYS1, TANGO2, TSEN15, EFHC1, ACBD6, PCYT2, MT-ND2, EEF1A2, MT-ND1,
ABCC8, COG2, SCN8A, HACE1, BCKDK, UNC13A, FBXL4, MT-TQ, TSEN34, VPS53, MT-ND3, TRAPPC9, GABRA1, MT-TV, CACNB4, SIK1, KCNT2, PLAGL1, CACNA1A, ARID2, HCN2, CPA6, MT-TW, SDHA, GABRD,
ARHGEF9, MED16, WWOX, KCNQ3, BTD, PAFAH1B1, DNM1, TSEN54

Exact source: HP:0032677
